GO term: tRNA 2'-phosphotransferase activity
Species: Bos taurus
Database: Gene Ontology annotations
Description: Catalysis of the reaction: 2'-phospho-[ligated tRNA] + NAD+ = mature tRNA + ADP ribose 1'',2''-phosphate + nicotinamide + H2O. This reaction is the transfer of the splice junction 2-phosphate from ligated tRNA to NAD+ to produce ADP-ribose 1'-2' cyclic phosphate.
Identifier: GO:0000215
Parent terms: is a phosphotransferase activity, alcohol group as acceptor; is a catalytic activity, acting on a tRNA
Aspect: molecular function
Evidence codes: IBA biological aspect of ancestor; IEA electronic annotation; ISS sequence or structural similarity

Genes annotated directly (1):
- TRPT1 (tRNA phosphotransferase 1): enables, IEA; IBA; ISS
